beta,beta-carotene-9',10'-cleaving oxygenase activity
Macaca mulatta, Gene Ontology annotations

Catalysis of the reaction: beta-carotene + O2 = 10'-apo-beta-carotenal + beta-ionone.

Identifier: GO:0102076
Parent terms: is a oxidoreductase activity, acting on single donors with incorporation of molecular oxygen, incorporation of two atoms of oxygen
Aspect: molecular function
Evidence codes: IEA electronic annotation

Genes annotated directly (1):
- BCO2 (beta-carotene oxygenase 2): enables, IEA
